Set: Nasal Polyposis
Species: Homo sapiens
Database: Enrichr library GeDiPNet 2023
Set type: genes associated with a disease
Resource: http://gedipnet.bicnirrh.res.in/

Genes (63):
ALOX15, BACH2, CCDC39, CCDC40, CCNO, CFAP298, CFAP300, CYP2S1, DNAAF1, DNAAF11, DNAAF19, DNAAF2, DNAAF3, DNAAF4, DNAAF5, DNAAF6, DNAH1, DNAH11, DNAH5, DNAI1, DNAI2, DNAJB13, DNAL1, DRC1, DRC2,
DRC4, ECM1, FOXP1, GAS2L2, GATA3, GPX4, HLA-B, HLA-DQA1, HYDIN, IL18R1, IL33R, KITLG, LRRC56, MCIDAS, MIR3936HG, MYRF, NME8, ODAD1, ODAD2, ODAD3, ODAD4, OFD1, PTGER2, RPGR, RSPH1,
RSPH3, RSPH4A, RSPH9, SLC22A4, SPAG1, STK11, STK36, TAP1, TAP2, TAPBP, TBX21, TMEM258, ZMYND10
